microRNA set: GO0030375 thyroid hormone receptor coactivator activity
Species: Mus musculus
Database: miEAA, miRWalk GO mature

microRNAs (2):
mmu-miR-297a-5p, mmu-miR-146a-5p
